microRNA set: GO0030212 hyaluronan metabolic process
Species: Mus musculus
Database: miEAA, miRWalk GO mature

microRNAs (1):
mmu-miR-324-3p
